urinary system disease
Rattus norvegicus, Rat Genome Database disease ontology annotations

A disease of anatomical entity that is located in kidney, ureter, bladder and urethra.

Identifier: DOID:18
Synonyms: ABNORMALITY OF THE URINARY SYSTEM; non-neoplastic urinary tract disease; urinary system disorder; urinary tract disease; urological disease; urological diseases
Parent terms: is a Urogenital Diseases
Child terms with annotated genes: urofacial syndrome (2); autosomal recessive cutis laxa type IC (1); urolithiasis (78); urinary tract infection (17); congenital anomalies of kidney and urinary tract syndrome with or without hearing loss, abnormal ears, or developmental delay (2); bacteriuria (1); ureteral disease (211); pyuria (1); bladder disease (4840); urinary system cancer (8687); urinary tract obstruction (216); kidney disease (7322); urinary system benign neoplasm (6); urethral disease (56); Urination Disorders (469)
Further genes annotated only to more specific terms: 9373
Evidence codes: ISO sequence orthology; ISS sequence or structural similarity

Genes annotated directly (4):
- Foxp1 (forkhead box P1): ISO from ClinVar PMID:28492532
- Npc1 (NPC intracellular cholesterol transporter 1): ISO from ClinVar PMID:10521290
- Lzts2 (leucine zipper tumor suppressor 2): ISS from MouseDO
- Bmp4 (bone morphogenetic protein 4): ISS from MouseDO

Genes annotated directly: ISO from ClinVar (4):
Stxbp1 Lrp5 Scn2a Chd1l
